Golgi vesicle budding
Aspergillus nidulans FGSC A4, Gene Ontology annotations

The evagination of the Golgi membrane, resulting in formation of a vesicle.

Identifier: GO:0048194
Synonyms: Golgi-derived vesicle budding
Parent terms: is a vesicle budding from membrane; part of Golgi vesicle transport
Child terms with annotated genes: Golgi transport vesicle coating (1)
Aspect: biological process
Evidence codes: IBA biological aspect of ancestor

Genes annotated directly (1):
- ANIA_05705 (GOLPH3/VPS74 family protein): involved in, IBA

Further genes annotated to more specific terms (1):
ANIA_06033
